Organism: Homo sapiens
Source: Enrichr library Rummagene transcription factors
Set type: gene sets mined from supplementary tables of open-access papers
Resource: https://rummagene.com/

Genes (300):
PLOD1, NUPR1, CDR2, FTH1, SERPINE1, UCHL1, TTC7B, KCTD12, TOX3, FRMPD1, POSTN, BTG2, IGFBP7, RAB3IL1, MEIOB, HEY2, GFPT2, SACK1F, CDH20, PTGER2, BTBD2, RASGRP3, LYPD6B, IGFBP3, ATP8A1,
PLP1, GCH1, RRAGD, ACADSB, AHNAK2, TMEM87B, CXCL5, TLR1, HMOX1, RASGEF1B, PSME3, SPHKAP, ABCA4, KLHL4, FOSL2, SORL1, BOC, SLC2A14, CC2D1A, RAC1, SLC32A1, GPX3, ABL1, MT1X, ANKRD1,
MEGF10, SIK3, KCNMA1, MTSS1, BCHE, CDK18, ARHGAP29, PROK2, EREG, PPP2R2C, SBSN, PRKCZ, MT2A, OLFML3, LAMA5, LHX1, APLNR, F2R, CDH3, LCTL, UNC5B, ENPP2, NIBAN1, TAC1, SOCS3,
OGN, SLC2A3, NPR3, PTPN13, PXDC1, SLC25A25, TCN2, HNMT, ZDHHC20, LPGAT1, PRND, TFPI2, LAMB3, MEST, HAS2, C3AR1, CXCL14, EGR2, SLC1A2, CXCL6, CHAC1, LHFPL6, TDG, SFXN2, PIP5K1C,
MYO10, STON1, FXYD6, DLX3, PAWR, EGLN3, GNRHR, SERPINB3, GRIA3, GAD2, GALNT10, SOX5, KCNH1, CORT, PTPRD, WLS, MECP2, VWC2, GPC4, SULF2, LRRC15, CD248, RUBCNL, DCP1A, VEGFA,
ILRUN, LIF, MYO1D, FBXW11, DSCAM, DLX4, MMP13, COL2A1, ANKRD46, ZCCHC18, LRATD1, PARM1, TRIB3, RASSF9, PDE4B, F13A1, FOXA2, GDF15, SPIRE1, TDRD6, STC1, TMEM255A, GYPC, MAP2, TMOD1,
GPR153, HSPA12A, DCLK1, IGLL5, MAGEB6, TUBB3, UNC13A, PTPN22, GAP43, TXNDC12, SERPINB4, CNTN1, CEBPD, NAP1L3, SOCS2, GBA1, CTLA4, BAG1, TAGLN, SLC7A11, AMBN, TXLNB, THBS1, TAC3, SIPA1L3,
OPLAH, CADM1, ACTA2, LRRTM2, PLA2G7, DLK1, MVP, HS6ST2, PIK3R1, AQP4, FIBCD1, SLC7A8, FOSL1, ARFGEF3, OXGR1, LGR4, RFTN1, VGF, RGS5, MN1, CEBPG, MMP3, ANGPT1, DMRT3, FBXL7,
HSPB6, WDR25, CREB5, MAF, TM4SF1, DLX2, PLEKHG1, ASNS, KCNG1, ALCAM, ZCCHC12, IRX3, IGLL1, GNAL, LMO3, ENO3, EDN3, GPM6A, SP6, PDE7B, CTHRC1, FXYD6P3, ZNF704, ITGB8, PNMA2,
ONECUT2, FGF21, MAGEB6B, SLC35A4, PTPRB, TRIM2, NGFR, MAP2K6, LRP12, ADRA2C, SLC39A10, CD68, MICU3, SP7, SLC35B4, SLC16A14, SERPINE2, NALF2, NUP35, CHRNA1, ADAMTS15, ADM2, ADAMTSL1, ASCL1, CRACD,
ID3, INHBE, VIM, PCDH7, ADCY8, PLPP3, GALNT16, LRATD2, SEZ6, PLK2, LIPG, FNDC3A, CXCL12, NYNRIN, TLR4, UBASH3B, PDZRN4, PIGM, SEL1L3, DLL1, FOLR1, INHBA, SERPINB7, TNFRSF12A, BMF,
TNFAIP1, TLE5, ZNF385B, CALB1, KCNS3, SLC6A15, STON1-GTF2A1L, GRAP2, MSI2, ELL2, RARRES2, ARRB1, ELK3, NNMT, ALK, ARRB2, EIF4E3, STAU1, NETO1, SLC16A9, TRIB2, SERPINA3, GNPDA1, SELENOP, DDIT3

Gene set: PMC5417601-pone.0176879.s001.xlsx-Ctrl Vs UCHL1 KD Result DEseq F-Id AR
Study: PMC5417601
